Transcription factor: BHLHE41 (basic helix-loop-helix family member e41)
Species: Homo sapiens
Database: ChEA3 tissue library, brain
Content: genes co-expressed with the factor in samples of this tissue

Co-expressed genes (300):
PRNP KLF9 ITM2B SIRPA TPPP CBX7 CTSF COBL TOM1L2 AHCYL1 NDRG2 ZBTB4 NDRG4 FAIM2 NIPAL3 FGF1 SLC12A5 SPOCK2 GAS7 ATP1A1 NFIX DNAJB2 NCDN PTK2B KCNJ9
SLC6A1 WBP2 ALDOC CPLX2 THRA TUBB4A SPOCK1 KCNK1 CPE PHYHIP MINK1 IQSEC3 NDRG1 NPTX1 ABTB1 FAM107A MT-ND3 KNDC1 NR1D1 SYNGR1 ATP6V1G2 ITPKB GABBR1 SH3GL2 ABCA2
CNTNAP1 LGI3 KIAA0513 RP5-1187M17.10 CAMK2B ADORA1 IQSEC2 CLSTN1 TEF APBB1 SNAP91 OGDHL ENO2 DKK3 PPP1R16B ATP1A2 LMTK1 MAPK8IP3 GRIN2C GRAMD1B KCNJ10 ANKH PACSIN1 JADE2 PPP2R2C
GNAO1 GPRC5B RASGRF1 MTURN B4GAT1 SEPTIN4 HR SLC22A17 GABARAPL1 DTNA CKMT1B SCAMP5 CAMTA2 ARHGAP23 STXBP1 MT-ND2 SCN2B CAMKK2 EPDR1 SNPH MTSS2 STX1B MEF2D LYNX1 MGLL
SCN1B RPH3A GABRD ATP1B2 DMTN TLE5 SLC8A2 IQSEC1 DNM1 ITPK1 PLEKHB1 HTR5A ATP2B3 HCN2 ATP2B2 TPCN1 KCNAB2 SEPTIN8 SLC6A17 IGSF8 TMCC2 PPFIA4 SPRYD3 MCF2L RHOB
ADAM11 PPP3R1 JPH4 KLC2 SNAP25 SYN1 SYN2 RNF11 CDK18 ASPNAT PPP2R5B RNF112 GOLGA7B NDFIP1 ZFYVE28 FAM131B MAP4 TUBA4A TMEM59L KIF5A PIP5K1C HPCAL4 IGIP RAP1GAP ITM2C
NACC2 SLC17A7 TMEM151B DLG4 CLU ATP1A3 CDH22 AGT FKBP8 JPH3 TOLLIP SLC6A7 RUNDC3A SHISA4 EEF1A2 CLIP3 DIRAS2 PSD2 AIFM3 SUN2 MICAL2 GRK2 SRCIN1 MT-ND4L RAP1GAP2
TNXB FBXO41 IDS MBNL2 ZNF365 CNTNAP4 KIFC2 DNM3 ARHGEF25 BIN1 PRKAR1B SEMA3G SELENOP PRRT1 CRYAB PTGDS FBXL16 BCL2L2 RCAN2 RGS11 CEND1 KCNC3 MAPK8IP2 SPTB GDI1
PSAP NPTN GABRG2 ZBTB47 APLP1 PDIA2 NEBL TNK2 ARF3 CLSTN3 MAPK8IP1 CSRP1 DNAJC6 KIF1A YPEL3 ST6GALNAC6 CALN1 PRKCG PLCXD3 EPB41L1 UBL3 ATP6V0A1 FOXO4 NRN1 PINK1
PADI2 KCND2 ATP2A2 NCS1 GPR162 CAMKK1 SULT4A1 UNC5A MADD MAPRE3 BRSK1 CD99L2 ZCCHC24 LANCL1 MYRF SYP ARHGEF4 SCN4B PREPL NEURL1 PITPNM3 GNG7 NSF TNFSF12 BHLHE40
HID1 TMEM130 CLDND1 CHGB DNAJC5 DAAM2 PPM1H SV2A MAN2A2 SEPTIN5 TP53INP2 NRXN2 PI4KA CRY2 DGKZ HSPB8 MAOB RAB11FIP5 NR1D2 YWHAH GRINA GALNT9 ABLIM3 SARAF PRRT2
CAMK2G SNCB PRUNE2 SLC60A1 NXPH3 GATM NFIC OPCML PNMA8B OMG ZER1 FBXO44 TMEM151A KCTD2 VAMP2 PEA15 RAB3A AJM1 PKD1 SOWAHA MYRIP SCD5 RBFOX1 CPLX1 BCL6
